magnesium ion transmembrane transport
Canis lupus familiaris, Gene Ontology annotations

The directed movement of magnesium ion across a membrane.

Identifier: GO:1903830
Parent terms: is a magnesium ion transport; is a monoatomic cation transmembrane transport
Child terms with annotated genes: mitochondrial magnesium ion transmembrane transport (1)
Aspect: biological process
Evidence codes: IBA biological aspect of ancestor; IEA electronic annotation

Genes annotated directly (1):
- MAGT1 (magnesium transporter 1): involved in, IBA

Genes annotated directly: involved in, IEA (14):
- NIPAL2 (NIPA like domain containing 2)
- CNNM2 (cyclin and CBS domain divalent metal cation transport mediator 2)
- ZDHHC13 (zinc finger DHHC-type palmitoyltransferase 13)
- TUSC3 (tumor suppressor candidate 3)
- SLC11A1 (solute carrier family 11 member 1)
- NIPAL1 (NIPA like domain containing 1)
- TRPM6 (transient receptor potential cation channel subfamily M member 6)
- NIPAL4 (NIPA like domain containing 4)
- NIPA1 (NIPA magnesium transporter 1)
- NIPA2 (NIPA magnesium transporter 2)
- SLC41A1 (solute carrier family 41 member 1)
- TRPM7 (transient receptor potential cation channel subfamily M member 7)
- NIPAL3 (NIPA like domain containing 3)
- CNNM4 (cyclin and CBS domain divalent metal cation transport mediator 4)

Further genes annotated to more specific terms (1):
- MRS2 (magnesium transporter MRS2)
